Factor: ZSCAN29 (zinc finger and SCAN domain containing 29)
Species: Homo sapiens
Database: GTRD 20.06
Method: at least one ChIP-seq meta-cluster of the factor in the promoter, -1000 to +100 bp from the transcription start site

Bound genes (2699):
AAAS, AAMP, AARS2, AASDH, ABCA17P, ABCA3, ABCA8, ABCC5, ABHD12, ABHD13, ABHD14B, ABHD3, ABHD8, AC004803.1, AC004839.2, AC005342.2, AC006483.2, AC007029.1, AC007563.2, AC008406.3, AC008443.4, AC008667.4, AC008735.2, AC008738.1, AC009271.1,
AC009509.2, AC010320.3, AC010654.1, AC011455.1, AC011481.1, AC015574.1, AC016257.1, AC017100.1, AC020922.4, AC021016.3, AC021188.1, AC021818.1, AC022098.2, AC022164.1, AC022400.4, AC022509.4, AC023347.1, AC024267.6, AC025048.1, AC025575.2, AC026124.2, AC051619.8, AC064836.3, AC068643.1, AC068790.6,
AC068831.6, AC069185.1, AC073314.1, AC073508.3, AC074032.1, AC078846.1, AC078850.2, AC078909.1, AC079949.1, AC079949.2, AC083843.2, AC084082.1, AC084864.1, AC084871.1, AC090607.5, AC091271.1, AC092119.2, AC092171.4, AC092720.1, AC096649.1, AC098479.1, AC099343.2, AC099786.3, AC100778.2, AC100778.3,
AC103702.1, AC103808.3, AC110285.5, AC120498.8, AC125494.1, AC127002.2, AC130710.1, AC132872.1, AC135048.3, AC135279.4, AC138466.1, AC140725.1, AC233992.3, AC245014.1, AC245014.3, AC246785.3, ACAD11, ACAD9, ACADM, ACBD5, ACER2, ACLY, ACO2, ACSF3, ACSL3,
ACSL6, ACSM3, ACTB, ACTMAP, ACTN3, ACTR2, ACVR2A, ACY1, ADA, ADAM29, ADAMTSL4, ADARB1, ADAT1, ADD1, ADGRA1, ADGRL1, ADH5, ADO, AEBP2, AFF1, AFG1L, AFG2A, AFG2B, AGBL3, AGBL5,
AGBL5-AS1, AGO1, AGO2, AHCTF1, AHI1, AHI1-DT, AHRR, AHSA2P, AIFM1, AIG1, AJ003147.1, AJUBA, AK2, AKAP1, AKAP1-DT, AKR1C1, AKT1S1, AL023806.1, AL031008.1, AL033504.1, AL033528.2, AL136115.1, AL138831.1, AL138966.2, AL139288.1,
AL158211.3, AL161421.1, AL161668.4, AL161937.1, AL354892.1, AL355001.2, AL357314.1, AL358613.2, AL358933.1, AL359182.1, AL359232.1, AL391262.1, AL391335.1, AL392086.1, AL445490.1, AL445685.1, AL451085.1, AL513327.3, AL589739.1, AL590787.1, AL645939.4, AL732292.2, ALDH16A1, ALG10, ALG8,
ALG9, ALMS1, ALOX5AP, ALOXE3, AMD1, AMER1, AMN1, ANG, ANGPTL4, ANKLE2, ANKRD19P, ANKRD20A3P, ANKRD20A8P, ANKRD26, ANKRD36, ANKRD36B, ANKRD36C, ANKRD40, ANKRD42, ANKRD42-DT, ANKRD9, ANKZF1, ANO8, ANP32E, ANXA1,
ANXA2, ANXA2R, ANXA4, AP000892.1, AP001107.2, AP001363.2, AP001372.1, AP002358.1, AP003119.3, AP005901.2, AP2A2, AP2B1, AP2S1, AP3B1, AP3S2, AP5M1, APAF1, APBA1, APBA3, APC, APLF, APOO, APPBP2, ARF4, ARHGAP11B-DT,
ARHGAP24, ARHGAP25, ARHGAP40, ARHGAP5, ARHGAP6, ARHGEF1, ARHGEF11, ARHGEF37, ARID1A, ARID1B, ARID2, ARID3A, ARID4B, ARID5A, ARIH1, ARL14EP, ARL15, ARL4A, ARL6IP1, ARL8A, ARMC1, ARMC10, ARMC5, ARRDC3, ARVCF,
ASAH1, ASAH2B, ASAP2, ASAP3, ASTN2, ASXL1, ASXL2, ATAD2, ATAD3B, ATF4, ATF5, ATF6, ATF6-DT, ATF7IP2, ATG13, ATG9A, ATL1, ATM, ATP10D, ATP13A4, ATP1B1, ATP2B1, ATP5MC2, ATP6V0A1, ATP6V0B,
ATP6V1E1, ATP6V1FP1, ATP8B3, ATXN1, AUH, AUNIP, AURKAIP1, AURKB, AZI2, B3GALT6, B3GNT2, B3GNT5, B4GALNT2P1, B4GALT1, B4GALT6, B4GALT7, B4GAT1, B4GAT1-DT, BAG1, BAG5, BAHCC1, BBX, BCAP29, BCAR3, BCAS2,
BCAS4, BCAT1, BCKDHB, BCKDK, BCL11A, BCL2L12, BCL2L13, BCL6, BCL7A, BCL7C, BCR, BCRP8, BET1L, BFAR, BFSP1, BICD1, BICRA, BIRC2, BISPR, BKGD, BLCAP, BLMH, BLOC1S6, BMF, BMI1,
BMPER, BMS1, BMS1P4, BMS1P4-AGAP5, BPHL, BPNT2, BPTF, BRD4, BRD7, BRF1, BRI3, BRI3BP, BRIP1, BRME1, BROX, BRPF1, BRWD3, BSG, BST2, BTD, BTF3L4, BTNL9, BZW2, C10orf88, C10orf88B,
C11orf68, C12orf76, C14orf180, C14orf93, C17orf58, C17orf75, C18orf32, C19orf12, C19orf84, C1QBP, C22orf39, C2CD2L, C4orf33, C5orf15, C9orf43, C9orf72, CA11, CA5BP1, CABP1, CAGE1, CALM2, CAMTA1, CAPS2, CARD10, CARHSP1,
CARHSP1-DT, CARNMT1, CASC11, CASC2, CASD1, CASKIN2, CASP3, CAST, CASTOR1, CAV1, CAVIN2, CBARP, CBFB, CBX1, CBX3P2, CCDC102B, CCDC107, CCDC12, CCDC144NL, CCDC15, CCDC163, CCDC18, CCDC183-AS1, CCDC57, CCDC77,
CCDC82, CCDC88A, CCDC9, CCDC97, CCHCR1, CCM2, CCNA2, CCNC, CCND2, CCND3, CCPG1, CCSER2, CCT4, CCT6B, CD101-AS1, CD46P1, CD8A, CDC123, CDC14A, CDC20, CDC37L1, CDC37L1-DT, CDC42EP3, CDC42EP4, CDC42SE1,
CDC45, CDCA2, CDH24, CDIP1, CDK12, CDK13, CDK17, CDK19, CDK2AP1, CDK5RAP1, CDKL3, CDNF, CDV3, CDYL, CDYL-AS1, CEACAM19, CEBPB-AS1, CEMIP2, CENATAC, CENPE, CENPT, CENPU, CENPW, CEP120, CEP164,
CEP44, CEP57, CEP95, CERCAM, CERS4, CERS5, CETN1, CFAP119, CFAP144, CFAP210, CFAP298, CFAP298-TCP10L, CFAP418, CFAP45, CFAP57, CFAP95, CFAP96, CFDP1, CFL1, CFL1P1, CGGBP1, CHAMP1, CHCHD10, CHCHD2, CHMP1B,
CHMP3, CHMP5, CHORDC1, CHP1, CHST11, CHST2, CIAO1, CIAO3, CITED1, CITED2, CITED4, CKS1B, CKS2, CLASP1, CLCN3, CLDN14-AS1, CLDN19, CLEC16A, CLECL1P, CLIP1, CLN8, CLPTM1, CLTC, CLU, CMC2,
CNIH2, CNKSR3, CNN2, CNOT4, CNTD1, COA1, COA8, COCH, COG1, COG2, COL5A3, COL9A3, COMMD10, COMMD5, COP1, COPB1, COPS5, COQ4, COQ5, COSMOC, COX10, COX14, COX16, COX20, COXFA4,
CPAP, CPD, CPEB4, CPOX, CPQ, CPSF1, CPSF7, CR1L, CRIP2, CRK, CS, CSF3R, CSGALNACT2, CSGALNACT2-DT, CSK, CSNK1A1, CSNK1D, CSNK1E, CSNK2B, CSRNP1, CSRNP2, CSTF2T, CTAGE14P, CTBP2, CTDSP1,
CTDSP2, CTDSPL2, CTH, CTR9, CTSB, CTSZ, CTTN, CTTNBP2, CUEDC2, CUL1, CUL3, CUX2, CWF19L1, CXorf58, CXorf65, CXXC4-AS1, CYB5D1, CYP4V2, CYTH3, DAAM1, DBF4, DBR1, DCAF16, DCAF4, DCAF5,
DCUN1D1, DDA1, DDHD1, DDHD1-DT, DDHD2, DDIAS, DDX11L10, DDX41, DDX5, DDX60L, DEDD, DEF6, DEF8, DEGS1, DEGS2, DENND4C, DENND5B-AS1, DENND6B, DEPDC1-AS1, DERL2, DESI2, DGKA, DGKQ, DGKZ, DHRS13,
DHRS7B, DHTKD1, DHX15, DHX16, DHX32, DIPK2A, DIS3L, DIS3L-AS1, DISP2, DLEU2, DLGAP1, DLL3, DMAP1, DMXL1, DMXL2, DNA2, DNAAF1, DNAAF10, DNAI4, DNAI7, DNAJB11, DNAJB5, DNAJC11, DNLZ, DNM1,
DNMT3B, DOCK2, DOT1L, DPAGT1, DPF1, DPH7, DPP9, DPY19L2P3, DPYSL2, DRAP1, DRC4, DSCR8, DST, DSTN, DSTYK, DTWD1, DTYMK, DUS1L, DUS3L, DUSP16, DUSP2, DUSP4, DUSP6, DVL1, DVL3,
DYNC1LI2, DYNC1LI2-DT, DYNLL1, DYRK3-AS1, DYRK4, E2F6, EAF1, EBNA1BP2, EED, EEF1A1, EEF1A1P23, EEF1AKMT3, EFCAB7, EFHC1, EFNA3, EFNB1, EGR2, EHBP1L1, EHMT1, EID1, EIF2B4, EIF2B5, EIF2D, EIF3E, EIF3F,
EIF3M, EIF4A2, EIF4G3, EIF4H, ELAPOR1, ELAPOR2, ELAVL1, ELL3, ELOVL6, ELP3, EML2, EMP3, EMX1, ENO3, ENPP1, ENPP3, ENSG00000004866, ENSG00000115239, ENSG00000124224, ENSG00000124593, ENSG00000141979, ENSG00000142539, ENSG00000148362, ENSG00000158169, ENSG00000159216,
ENSG00000159712, ENSG00000176700, ENSG00000176912, ENSG00000183148, ENSG00000184220, ENSG00000185168, ENSG00000186184, ENSG00000196295, ENSG00000197536, ENSG00000205622, ENSG00000206828, ENSG00000213888, ENSG00000213904, ENSG00000215237, ENSG00000215440, ENSG00000215790, ENSG00000216753, ENSG00000224157, ENSG00000224467, ENSG00000224579, ENSG00000224856, ENSG00000225173, ENSG00000225511, ENSG00000225727, ENSG00000225806,
ENSG00000225880, ENSG00000225914, ENSG00000226200, ENSG00000226767, ENSG00000226864, ENSG00000226886, ENSG00000227243, ENSG00000228144, ENSG00000228259, ENSG00000228616, ENSG00000228737, ENSG00000229068, ENSG00000229388, ENSG00000229539, ENSG00000229666, ENSG00000229931, ENSG00000229970, ENSG00000230021, ENSG00000230124, ENSG00000230185, ENSG00000230521, ENSG00000230530, ENSG00000230641, ENSG00000230832, ENSG00000231304,
ENSG00000231920, ENSG00000232022, ENSG00000232931, ENSG00000233396, ENSG00000233937, ENSG00000234350, ENSG00000235415, ENSG00000235494, ENSG00000236021, ENSG00000236153, ENSG00000236643, ENSG00000236816, ENSG00000237054, ENSG00000237945, ENSG00000237978, ENSG00000240063, ENSG00000240790, ENSG00000240875, ENSG00000243694, ENSG00000244239, ENSG00000244627, ENSG00000244879, ENSG00000245281, ENSG00000245322, ENSG00000245750,
ENSG00000247570, ENSG00000248161, ENSG00000248740, ENSG00000248817, ENSG00000249494, ENSG00000249650, ENSG00000250222, ENSG00000250629, ENSG00000250654, ENSG00000251015, ENSG00000251279, ENSG00000251604, ENSG00000253126, ENSG00000254034, ENSG00000254678, ENSG00000254791, ENSG00000254929, ENSG00000255326, ENSG00000255339, ENSG00000255439, ENSG00000255921, ENSG00000256030, ENSG00000256500, ENSG00000256591, ENSG00000256594,
ENSG00000256925, ENSG00000256966, ENSG00000257052, ENSG00000257126, ENSG00000257135, ENSG00000257327, ENSG00000257839, ENSG00000257921, ENSG00000258125, ENSG00000258457, ENSG00000258592, ENSG00000258777, ENSG00000258957, ENSG00000259060, ENSG00000259066, ENSG00000259080, ENSG00000259132, ENSG00000259171, ENSG00000259251, ENSG00000259347, ENSG00000259349, ENSG00000259418, ENSG00000259522, ENSG00000259577, ENSG00000259609,
ENSG00000259692, ENSG00000259709, ENSG00000259826, ENSG00000260018, ENSG00000260235, ENSG00000260249, ENSG00000260342, ENSG00000260493, ENSG00000260565, ENSG00000260778, ENSG00000261259, ENSG00000261348, ENSG00000261549, ENSG00000261575, ENSG00000262001, ENSG00000262728, ENSG00000263020, ENSG00000263963, ENSG00000264057, ENSG00000264538, ENSG00000265008, ENSG00000265451, ENSG00000265888, ENSG00000266202, ENSG00000266289,
ENSG00000266575, ENSG00000266824, ENSG00000267001, ENSG00000267140, ENSG00000267261, ENSG00000267265, ENSG00000267325, ENSG00000267422, ENSG00000267858, ENSG00000268870, ENSG00000269646, ENSG00000269755, ENSG00000269921, ENSG00000270269, ENSG00000271150, ENSG00000271361, ENSG00000271380, ENSG00000271616, ENSG00000271918, ENSG00000271938, ENSG00000272086, ENSG00000272146, ENSG00000272162, ENSG00000272721, ENSG00000272869,
ENSG00000272888, ENSG00000272894, ENSG00000272916, ENSG00000272921, ENSG00000273062, ENSG00000273106, ENSG00000273249, ENSG00000273269, ENSG00000273270, ENSG00000273340, ENSG00000273345, ENSG00000273432, ENSG00000273537, ENSG00000274430, ENSG00000274605, ENSG00000275011, ENSG00000275589, ENSG00000275613, ENSG00000275674, ENSG00000276087, ENSG00000276784, ENSG00000277072, ENSG00000277112, ENSG00000277444, ENSG00000277583,
ENSG00000277599, ENSG00000278050, ENSG00000278077, ENSG00000278144, ENSG00000278986, ENSG00000278999, ENSG00000279048, ENSG00000279086, ENSG00000279306, ENSG00000279401, ENSG00000279539, ENSG00000279799, ENSG00000279901, ENSG00000279982, ENSG00000280129, ENSG00000280303, ENSG00000280331, ENSG00000280340, ENSG00000280367, ENSG00000280417, ENSG00000281808, ENSG00000281938, ENSG00000282024, ENSG00000282995, ENSG00000283065,
ENSG00000283143, ENSG00000283321, ENSG00000283352, ENSG00000283525, ENSG00000283563, ENSG00000283577, ENSG00000283635, ENTPD1-AS1, EP300-AS1, EPB41L1, EPCIP-AS1, EPHX2, EPM2A, EPN1, EPS15, EPS8, ERBB2, ERBB3, ERC1, ERCC1, ERFE, ERI2, ERLEC1, ERLIN1, ERO1B,
ESF1, ESR2, ESYT1, ESYT2, ETFDH, ETFRF1, ETNPPL, ETS2, ETV1, EVA1B, EXD1, EXD2, EXD3, EXOC3L1, EXOC5, EXOC7, EXOSC3, EXT1, FABP5P3, FADS1, FADS2, FAIM, FAM124B, FAM174C, FAM178B,
FAM227B, FAM228B, FAM234A, FAM53B, FAM76B, FANCM, FANK1, FBRS, FBRSL1, FBXL13, FBXL17, FBXO31, FBXO36, FBXO48, FBXO8, FBXW7, FCMR, FDXR, FER, FERRY3, FGD6, FGF18, FHL1P1, FILIP1L, FIS1,
FKBP10, FKBP15, FKBP3, FKBP4, FKBP8, FLJ13224, FLJ38576, FMO5, FNTB, FOS, FOXA1, FOXG1, FOXK1, FOXK2, FOXL1, FOXM1, FOXN3, FOXN3-AS1, FOXO4, FOXP4, FRA10AC1, FRAT1, FRG1BP, FRG1HP, FRS2,
FRS3, FRY, FRYL, FSIP1, FST, FTL, FTX, FYTTD1, FZD1, FZD2, FZD5, FZD9, G2E3-AS1, G3BP2, GABPB1, GABPB2, GALC, GALE, GALNT1, GALNT7, GAN, GANC, GAPVD1, GARS1, GATA3,
GATA3-AS1, GATAD2B, GBA1, GBX2, GCAT, GCLC, GCLM, GDF11, GDF15, GDNF, GDPD5, GEN1, GET1, GET4, GFI1B, GFOD1, GFY, GGA3, GGPS1, GHET1, GID8, GINS2, GINS3, GIRGL, GLB1,
GLB1L, GLI1, GLIS2, GLMN, GLUD1P2, GLUD1P3, GMCL1, GMPPB, GMPS, GNAS, GNAZ, GNGT1, GNL3, GNPNAT1, GNPTG, GNS, GOLGA4-AS1, GOLGB1, GOLM2, GOLPH3, GOLT1B, GP6, GPANK1, GPBP1L1, GPCPD1,
GPHRB, GPR108, GPRC5C, GPX4, GRIK1-AS3, GRINA, GRK5, GRM7, GSE1, GSK3A, GSTA4, GSTCD, GSTP1, GTF2B, GTF2E2, GTF3C3, GTF3C4, GTPBP3, GTPBP4, GTPBP6, GTSE1-DT, GULP1, GZF1, H1-4, H2AC17,
H2AC21, H2AC25, H2AC7, H2AZ1, H2AZ2-DT, H2BC1, H2BC17, H2BC18, H2BC26, H2BC5, H2BC7, H3-3A, H3C12, H3C9P, H4C11, H4C12, H4C2, H4C3, H4C5, H4C8, H6PD, HACL1, HAND2-AS1, HARBI1, HAUS4,
HAX1, HCG9, HCLS1, HCP5, HDAC1, HDAC11, HDAC11-AS1, HDAC8, HECTD1, HELLS, HELZ, HEPH, HES1, HES4, HEXD, HEY2, HIBCH, HIP1, HIPK2, HIRA, HIVEP1, HJV, HK1, HLA-F-AS1, HMG20A,
HMGA1, HMGB1, HMGB3P15, HMGN1, HMGN1P32, HMGN4, HMMR, HMOX2, HNRNPAB, HNRNPH3, HNRNPK, HNRNPU, HNRNPUL1, HOMER1, HOXB-AS1, HOXB2, HOXB3, HOXB4, HOXC13, HOXC6, HP1BP3, HPF1, HPS4, HSD11B2, HSD17B11,
HSDL1, HSPA14, HSPA5-DT, HSPA6, HSPB1, HSPE1, HSPE1-MOB4, HTATSF1, HTD2, HUS1, HYI, HYI-AS1, IARS1, IBA57, IBA57-DT, IBTK, ICA1, ICAM1, ICAM4, ICAM4-AS1, ICAM5, ICE1, ICMT, ICMT-DT, ID2,
ID2-AS1, IDUA, IER2, IER5, IFT38, IFT46, IFT56, IFT70A, IGDCC4, IGF1, IGF1R, IGF2BP3, IGFBP5, IGHV5-78, IGSF1, IKBIP, IL11RA, IL15RA, IL1A, IL1R1, IL23A, IL27RA, IL4I1, ILF2, ILRUN,
ING1, INO80C, INO80D, INPP5K, INSR, INTS10, INTS11, INTS12, INTS2, INTS4, INTS5, INTS6, INTS6-AS1, INTS6L, INTS6L-AS1, INTS9, IPO4, IPO7, IQCN, IQGAP2, IRAK3, IRF2BP2, IRF2BPL, IRF3, IRF5,
IRF6, ISG15, ISL2, ISLR2, IST1, ITGB3BP, ITM2C, ITPR1, ITPR1-DT, JAK3, JMJD1C, JPT2, JPX, JRK, JTB, JUND, KANSL1L, KANSL3, KAT2B, KATNA1, KATNAL1, KBTBD4, KBTBD6, KBTBD6-DT, KCNC4,
KCNIP2, KCNJ4, KCNN4, KCTD5, KCTD9, KDM2B, KDM3A, KDM4C, KDM5A, KDM5C, KDSR-DT, KHDC1, KHK, KIAA0232, KIAA0586, KIAA1586, KIAA1958, KIF20B, KIFAP3, KIFBP, KLC2, KLF13, KLF2-DT, KLHDC2, KLHDC8A,
KLHDC8B, KLHDC9, KLHL11, KLHL17, KLHL28, KLHL29, KLLN, KMT2A, KMT2C, KMT2D, KMT5B, KMT5C, KRT10, KRT18, KRT18P14, KRT18P48, KRT18P5, KRT18P58, KRT8, KXD1, KYAT3, L3MBTL3, LACTB2, LAMTOR5, LAMTOR5-AS1,
LAPTM4B, LARGE1, LARP1, LAS1L, LBR, LBX2, LCA5L, LCMT1, LCORL, LEF1, LEF1-AS1, LHPP, LHX6, LIMS1, LINC00339, LINC00680, LINC00858, LINC00869, LINC00886, LINC00958, LINC01128, LINC01132, LINC01210, LINC01270, LINC01275,
LINC01366, LINC01376, LINC01497, LINC01547, LINC01600, LINC01623, LINC01778, LINC01859, LINC01962, LINC01970, LINC01990, LINC02356, LINC02366, LINC02432, LINC02724, LINC02739, LINC02882, LINC02893, LINC03234, LIPG, LMF1, LMO1, LMO4, LNCMB1, LNP1,
LNPEP, LNX2, LOC100287148, LOC100287808, LOC100288637, LOC100419928, LOC100507053, LOC101927609, LOC101928525, LOC105370947, LOC105372480, LOC105373888, LOC105374780, LOC105376314, LOC105376944, LOC105377155, LOC124900275, LOC124902629, LOC124904631, LOC124904890, LOC124907878, LOC646548, LONRF3, LPAR1, LPIN2,
LRATD1, LRATD2, LRCH1, LRP10, LRP3, LRP6, LRRC37A3, LRRC37B, LRRC49, LRRC71, LRRC8D, LRRFIP1, LTBP4, LYAR, LYRM9, LYSET, MACC1, MACROD1, MADCAM1, MADD, MAF1, MAGI3, MALT1, MAN1A2, MAN2A2,
MANEA, MAP1LC3B, MAP2K2, MAP3K12, MAP4K3-DT, MAP4K4, MAP7D1, MAPK14, MAPK8, MAPK9, MAPK9-DT, MARCHF6, MARCHF6-DT, MASCRNA, MAST4, MASTL, MAT2B, MBD5, MBD6, MBL1P, MBLAC1, MBTPS2, MCM3, MCM3AP, MCMBP,
MCTS1, MDGA1, MDH2, ME3, MEAF6, MECOM, MED13, MED16, MED18, MED23, MED24, MED26, MEF2C, MEG3, MEGF8, MEIS2, MEMO1, MEPCE, METAP1, METTL1, METTL15, METTL21A, METTL6, MFF-DT, MFN1,
MGAT4B, MHENCR, MIA2, MIA2-AS1, MIB1, MIB2, MICAL3, MICALL2, MIDN, MIGA1, MINDY1, MIOS, MIR1302-3, MIR210, MIR210HG, MIR3153, MIR3188, MIR3190, MIR3666, MIR3681HG, MIR425, MIR4259, MIR4422HG, MIR4441, MIR4521,
MIR4638, MIR4665, MIR4713HG, MIR4754, MIR4767, MIR4796, MIR5188, MIR5195, MIR548AW, MIR548Q, MIR5588, MIR576, MIR6508, MIR6821, MIR6825, MIR7-3, MIR7-3HG, MIR762, MIR9-1HG, MIR933, MIS12, MISFA, MISP3, MITD1, MITF,
MKRN3, MLF1, MLF1-DT, MMACHC, MMP11, MMRN2, MNT, MOAP1, MOCOS, MOK, MOV10, MPHOSPH6, MPRIP, MPST, MRAP, MRFAP1L2, MRI1, MRO, MRPL1, MRPL24, MRPL30, MRPL4, MRPL40, MRPL44, MRPL54,
MRPL57, MRPS18B, MRPS24, MRPS26, MRPS7, MRRF, MSL2, MT-CO1, MT-RNR1, MT-TA, MT-TC, MT-TF, MT-TN, MT-TQ, MT-TW, MT-TY, MTCL2, MTCO3P12, MTFR1, MTG2, MTMR1, MTMR10, MTMR9, MTMR9LP, MTNAP1,
MTND5P11, MTOR, MTRFR, MUS81, MVB12A, MX1, MX2, MYCBP2, MYH15, MYL12B, MYNN, MYO1C, MYO1F, MYO1H, MYO9A, MYOF, MYOM2, N4BP2, N4BP3, NAA25, NAA35, NAA38, NABP2, NACC2, NADK,
NADK2, NAE1, NAGA, NBDY, NBN, NBPF11, NBPF12, NCOA6, NCOA7, NDRG2, NDST2, NDUFA12, NDUFAF1, NDUFAF3, NDUFB4, NDUFB8, NDUFS3, NDUFS6, NDUFS7, NDUFV3, NEAT1, NEBL, NECAP2, NEDD4, NEDD4L,
NELFB, NEMP2, NEMP2-DT, NFAT5, NFATC3, NFATC4, NFE2L2, NFIA, NFIX, NFX1, NFYB, NGLY1, NGRN, NHSL2, NID1, NIN, NIPSNAP2, NKILA, NKX3-2, NLRP14, NMRAL1, NOD1, NOL11, NOL6, NOL8,
NOP10, NOP16, NOSIP, NOTUM, NOX1, NOXA1, NPAT, NPIPB2, NPL, NQO1, NQO1-DT, NR1H2, NR4A1, NR6A1, NSD2, NSFL1C, NSL1, NSMAF, NSRP1, NSUN4, NT5C1A, NT5C3A, NT5DC3, NT5DC4, NT5E,
NUCKS1, NUDCD2, NUDT16-DT, NUDT3, NUDT4, NUDT6, NUP155, NUP205, NUP43, NUP58, NUP62, NUTM1, NUTM2A-AS1, NVL, NXF1, NYAP1, ODC1, OGFOD3, OGG1, OLA1, ONECUT2, ONECUT3, OPA1, OR4K3, OR52J1P,
ORC6, OSBPL3, OTUD7B, P2RY6, P3H4, P4HTM, PA2G4, PADI1, PAFAH2, PAH, PAIP1, PALMD, PAN2, PANK2, PANX1, PAQR8, PARG, PARGP1, PARK7, PARN, PARP10, PATZ1, PAXBP1, PAXBP1-AS1, PAXIP1,
PAXIP1-DT, PCBD2, PCCA, PCDHGA10, PCDHGA9, PCED1B, PCGF2, PCLAF, PCOLCE2, PCSK4, PCSK6, PDCD6IPP2, PDCD7, PDE11A, PDE2A, PDE2A-AS1, PDE4DIPP6, PDE8A, PDGFB, PDIA4, PDS5A, PDS5B, PDSS2, PDXK, PDZD7,
PEAK1, PEPD, PER2, PEX13, PFDN1, PFN1, PFN4, PGAP3, PGBD2, PGR, PHACTR2, PHC3, PHETA1, PHF21A, PHF5A, PHLDA1, PHOSPHO2, PHRF1, PHYKPL, PIERCE2, PIGB, PIGBOS1, PIGK, PIGO, PIGO-AS1,
PIGX, PIK3CA, PIK3R1, PIM1, PIM3, PIMREG, PITHD1, PITPNA-AS1, PITPNM2, PITX1, PITX2, PIWIL4, PKM, PKP4, PLA2G4C, PLAA, PLAAT5, PLAG1, PLBD2, PLCL1, PLCXD2, PLD1, PLEKHA5, PLEKHA8, PLEKHG4B,
PLEKHM1, PLK1, PLK4, PLP2, PLS1, PLSCR3, PLXDC1, PLXND1, PMEPA1, PNKD, PNMA1, PNMT, PNO1, PNP, POFUT1, POFUT3, POLD1, POLDIP3, POLE3, POLG, POLG-DT, POLI, POLR1G, POLR2B, POLR2G,
POLR2I, POLR2J4, POLR2K, POLR2L, POLR3E, POLR3K, POMZP3, PORCN, POU2F3, PPAN, PPAN-P2RY11, PPIC, PPM1B, PPP1R13L, PPP1R15B, PPP1R1B, PPP2R2A, PPP2R2B, PPP2R3B, PPP2R5C, PPP4R3B, PPP6R1, PPP6R2, PPP6R3, PPT2,
PPT2-EGFL8, PRDM10-DT, PRDM16-DT, PRDX1, PRDX6, PRICKLE1, PRIM2, PRIMPOL, PRKACA, PRKCD, PRMT2, PRMT5, PRMT5-DT, PRNP, PROSER1, PROSER2-AS1, PROX2, PRP4K, PRPF19, PRPF4, PRPF40B, PRR7, PRRT1, PRSS16, PRSS30P,
PRSS8, PRUNE1, PRXL2B, PSCA, PSIP1, PSMA5, PSMA7, PSMC2, PSMC3, PSMD14-DT, PSMD2, PSMD9, PSRC1, PTCH1, PTEN, PTER, PTGES3, PTGES3L, PTGES3L-AARSD1, PTGR3, PTMA, PTMS, PTP4A1, PTPN11, PTPN18,
PTPRC, PTRHD1, PTTG1, PTTG1IP, PUM2, PUM3, PURB, PUS1, PUS10, PXK, PXN-AS1, PYCR3, PYGO2, PYM1, QKI, QRICH1, QSOX1, R3HDM2-DT, RAB10, RAB11FIP2, RAB11FIP5, RAB12, RAB14, RAB27A, RAB39B,
RAB3GAP2, RABGGTB, RAC1, RACGAP1, RAD23B, RAD51AP1, RAD51AP2, RAD52, RAN, RAP1GDS1, RAPH1, RASGRP2, RAVER1, RB1CC1, RBBP5, RBM17, RBM23, RBM24, RBM43, RBMX, RBMXL1, RBSN, RCL1, RDX, REEP5,
REPIN1, RESF1, REST, RETREG3, REXO4, REXO5, RFC4, RFPL4B, RFX5, RGS20, RHBDD1, RHOT1, RHOT2, RIC1, RIC8A, RIMKLB, RIMOC1, RINL, RIOK1, RIOK2, RIPK1, RIPK3, RMC1, RMP24, RMRP,
RN7SKP192, RN7SL181P, RN7SL525P, RN7SL822P, RNA5S17, RNA5SP21, RNA5SP243, RNASE11, RNASE4, RNF10, RNF138, RNF139-DT, RNF14, RNF146, RNF170, RNF187, RNF2, RNF215, RNF220, RNF40, RNF41, RNF44, RNF6, RNH1, RNPS1,
RNU1-1, RNU1-2, RNU2-2, RNU4-2, RNU4ATAC, RNU5E-1, RNU5E-6P, RNU6-1, RNU6-1011P, RNU6-1332P, RNU6-307P, RNU6-9, RNVU1-14, RNVU1-2, RNVU1-26, RNVU1-3, RNVU1-4, RNY1, RNY3, RNY3P11, RNY4, ROBO3, ROCK1, ROCK1P1, RPL10P9,
RPL23A, RPL26P4, RPL27, RPL28, RPL31P50, RPL32P3, RPL37, RPL7P25, RPL7P35, RPLP0, RPLP1, RPP14, RPP21, RPP30, RPRD2, RPS10, RPS10-NUDT3, RPS13, RPS25, RPS3A, RPS5, RPS6KA2, RPS6KB1, RRAD, RRM2,
RRM2B, RRS1, RRS1-DT, RSAD1, RSU1, RTN3, RTN4, RTTN, RUBCN, RUSF1, SACM1L, SALL2, SAMD11, SAMD8, SAMTOR, SAP130, SAP30L, SATB2, SAV1, SAXO4, SBF2, SBNO1, SCAANT1, SCAF8, SCAMP1,
SCAMP1-AS1, SCAP, SCAPER, SCAT2, SCGB2A1, SCGN, SCLT1, SCN1B, SCN9A, SCPEP1, SCYL1, SDE2, SDF2, SDF2L1, SDF4, SDHAF4, SDHB, SEC23A, SEC24B, SEC24B-AS1, SEC31A, SEC61A2, SELENON, SEMA4B, SENP3,
SEPHS2, SERINC5, SERTAD1, SET, SETD1A, SETD6, SF3A3, SF3B6, SFI1, SFMBT1, SFSWAP, SFT2D2, SFXN1, SFXN2, SGK1, SGMS1, SGO1, SH3BGR, SH3BP5, SHARPIN, SHC4, SHF, SIKE1, SIPA1L1, SIRT7,
SIX4, SKA3, SKAP2, SKIDA1, SKIL, SKP1, SLAIN1, SLAIN2, SLC17A5, SLC18B1, SLC20A1, SLC20A2, SLC22A31, SLC25A19, SLC25A26, SLC25A35, SLC25A36, SLC25A40, SLC25A44, SLC26A2, SLC26A6, SLC27A1, SLC27A4, SLC28A2-AS1, SLC29A1,
SLC29A3, SLC2A1-DT, SLC2A4, SLC2A4RG, SLC30A6, SLC30A6-DT, SLC31A1, SLC33A2, SLC35B1, SLC35F5, SLC36A4, SLC38A2, SLC38A5, SLC39A10, SLC39A13, SLC39A14, SLC39A3, SLC39A8, SLC40A1, SLC41A1, SLC41A3, SLC44A1, SLC48A1, SLC49A4, SLC4A1AP,
SLC7A7, SLEAR, SLU7, SLX9, SMAD3, SMAP1, SMARCA2, SMARCD2, SMARCE1, SMCHD1, SMG5, SMG7-AS1, SMG8, SMIM19, SMURF1, SMURF2, SNAP23, SNAPC2, SNCG, SNHG21, SNHG33, SNHG5, SNHG7, SNORA17A, SNORA17B,
SNORD42B, SNORD50B, SNRK, SNRNP25, SNRPA, SNRPB, SNRPG, SNTB2, SNX10, SNX17, SNX18, SNX19, SNX24, SNX27, SNX29, SNX33, SNX6, SNX8, SOCS2, SOCS2-AS1, SOD2, SORBS1, SORD, SORT1, SOX5,
SOX9-AS1, SP7, SP8, SPACA5, SPAG4, SPART, SPART-AS1, SPATA2, SPC25, SPCS2, SPDYC, SPECC1, SPHK1, SPIN1, SPIRE2, SPRED1, SPRED2, SPRY1, SPRY3, SPRYD4, SQSTM1, SREBF1, SRF, SRFBP1, SRP19,
SRSF1, SRSF9, SRXN1, SSBP1, SSBP2, SSR4P1, SSX2IP, ST3GAL1, ST3GAL3, ST6GAL1, ST6GALNAC6, ST7-OT4, STAM, STAM-DT, STAT1, STAT3, STAT4-AS1, STAT6, STEEP1, STIM1, STIM1-AS1, STIM2, STIM2-AS1, STIP1, STK10,
STK16, STK40, STOML1, STOX1, STRAP, STRN, STT3B, STX10, STX16, STX16-NPEPL1, STX5-DT, STXBP3, STXBP5, STXBP5-AS1, STYXL1, SUDS3, SUGCT, SULT1C2, SULT6B1, SUMO2, SUPT3H, SUPT6H, SUPT7L, SVBP, SVIL,
SYNCRIP, SYNE4, SYNGAP1, SYNJ1, SYT3, SYT7, TACC1, TACO1, TADA1, TAF12, TAL1, TANC1, TANGO2, TARBP1, TARS2, TATDN3, TBC1D13, TBC1D19, TBC1D24, TBC1D5, TBCB, TBCCD1, TBK1, TBL3, TBX1,
TBX18, TBX5, TBX6, TCAF1, TCEA1, TCF3, TCF7L2, TCHP, TCIRG1, TCP11L2, TCTN3, TDRD7, TEDC1, TELO2, TENT2, TENT5C-DT, TEP1, TERF2, TERT, TEX22, TFAP4, TFCP2, TGFA, TGIF1, TGS1,
THAP10, THAP7, THAP9, THAP9-AS1, THEM4, THEM6, TIGD6, TIMM22, TIMM23B, TIMM9, TIPARP, TJP2, TJP3, TLCD4, TLCD4-RWDD3, TLE2, TLE3, TLK2, TLR10, TM9SF3, TMBIM4, TMCC2, TMED5, TMEM107, TMEM11,
TMEM11-DT, TMEM121, TMEM127, TMEM128, TMEM131, TMEM147, TMEM147-AS1, TMEM14B, TMEM14B-DT, TMEM14C, TMEM167B, TMEM183A, TMEM217, TMEM230, TMEM238, TMEM248, TMEM250, TMEM41A, TMEM41B, TMEM62, TMEM68, TMEM69, TMEM79, TMEM87A, TMPPE,
TMPRSS4, TMSB4X, TMSB4XP4, TMX3, TNFAIP3, TNFRSF10A, TNFRSF10A-DT, TNFSF9, TNRC18, TNRC6B, TOB1, TOB1-AS1, TOGARAM1, TOMM5, TOMM70, TOR1A, TP53BP2, TPD52, TPK1, TPX2, TRAIP, TRAPPC4, TRAPPC9, TRERF1, TRIB1,
TRIM11, TRIM28, TRIM3, TRIM32, TRIM33, TRIM37, TRIM41, TRIM52, TRIM56, TRIO, TRIP12, TRIP4, TRMT1, TRMT10C, TRMT44, TRUB2, TSC1, TSC22D1, TSC22D4, TSEN54, TSNAX, TSNAX-DT, TSPAN12, TSPAN4, TSR3,
TST, TTC21B, TTF2, TTI2, TTLL11, TUBB6, TUBG1, TUBGCP2, TUT7, TVP23B, TXN, TXNDC11, TXNDC12, TXNIP, TXNL4A, TYMS, U47924.2, UACA, UAP1L1, UBA5, UBAC1, UBALD2, UBC, UBE2A, UBE2B,
UBE2D4, UBE2E3, UBE2I, UBE2J2, UBE2K, UBE2L6, UBE2M, UBE2Q2P6, UBE2S, UBE2T, UEVLD, UFSP1, ULK1, UNC93B1, UPF1, UQCRC2, URI1, USB1, USF2, USO1, USP12, USP14, USP2, USP22, USP3,
USP34, USP4, USP46, USP53, USP6NL, USP6NL-AS1, USP7-AS1, USPL1, UTP11, UTP3, UTP4, VARS1, VDAC1, VEZT, VIM, VIM-AS1, VIRMA, VIRMA-DT, VKORC1, VMP1, VPS13B, VPS13B-DT, VPS25, VPS33B, VPS33B-DT,
VPS35, VPS35L, VPS37D, VPS45, VPS9D1, VSIG10, VTI1A, VTI1B, VTRNA1-1, VTRNA1-2, VTRNA1-3, WAS, WASH3P, WASHC4, WBP11, WDR24, WDR4, WDR5, WDR55, WDR73, WDR74, WDR76, WDR82, WDR83, WDR83OS,
WEE2-AS1, WHAMM, WIZ, WNK1, WNT10A, WNT2, WRAP53, WRNIP1, WSB2, WWC2, WWOX, XBP1, XCR1, XIAP, XKR9, XRN1, XRRA1, XXYLT1, YBEY, YBX1, YME1L1, YRDC, YTHDC1, YWHAZ, Y_RNA,
Z93930.2, ZBED5, ZBED5-AS1, ZBTB25, ZBTB35, ZBTB46, ZBTB49, ZC3H10, ZC3H7A, ZC3HAV1, ZCCHC10, ZCCHC24, ZCCHC7, ZCCHC8, ZCWPW1, ZCWPW2, ZDHHC17, ZDHHC24, ZDHHC6, ZDHHC7, ZEB2, ZEB2-AS1, ZFAND5, ZFP30, ZFP36,
ZKSCAN2, ZKSCAN5, ZKSCAN8, ZMIZ1, ZMIZ1-AS1, ZMIZ2, ZMYM3, ZMYM5, ZMYM6, ZNF182, ZNF207, ZNF214, ZNF217, ZNF227, ZNF230, ZNF230-DT, ZNF263, ZNF266, ZNF268, ZNF276, ZNF3, ZNF319, ZNF32, ZNF322, ZNF329,
ZNF331, ZNF33A, ZNF341, ZNF343, ZNF385A, ZNF407, ZNF443, ZNF490, ZNF511, ZNF511-PRAP1, ZNF512, ZNF518B, ZNF528, ZNF528-AS1, ZNF534, ZNF573, ZNF578, ZNF589, ZNF609, ZNF611, ZNF619, ZNF641, ZNF644, ZNF646, ZNF664,
ZNF668, ZNF672, ZNF677, ZNF691, ZNF691-DT, ZNF70, ZNF701, ZNF709, ZNF736, ZNF740, ZNF75D, ZNF770, ZNF775, ZNF781, ZNF800, ZNF821, ZNF83, ZNF839, ZPR1, ZSCAN12, ZSCAN16-AS1, ZSCAN25, ZSWIM6, ZSWIM8
